Organism: Homo sapiens
Source: MSigDB 2026.2.Hs, KEGG legacy pathways

Members (55):
- ADAR (adenosine deaminase RNA specific)
- AIM2 (absent in melanoma 2)
- CASP1 (caspase 1)
- CCL4 (C-C motif chemokine ligand 4)
- CCL4L2 (C-C motif chemokine ligand 4 like 2)
- CCL5 (C-C motif chemokine ligand 5)
- CHUK (component of inhibitor of nuclear factor kappa B kinase complex)
- CXCL10 (C-X-C motif chemokine ligand 10)
- IFNA1 (interferon alpha 1)
- IFNA10 (interferon alpha 10)
- IFNA13 (interferon alpha 13)
- IFNA14 (interferon alpha 14)
- IFNA16 (interferon alpha 16)
- IFNA17 (interferon alpha 17)
- IFNA2 (interferon alpha 2)
- IFNA21 (interferon alpha 21)
- IFNA4 (interferon alpha 4)
- IFNA5 (interferon alpha 5)
- IFNA6 (interferon alpha 6)
- IFNA7 (interferon alpha 7)
- IFNA8 (interferon alpha 8)
- IFNB1 (interferon beta 1)
- IKBKB (inhibitor of nuclear factor kappa B kinase subunit beta)
- IKBKE (inhibitor of nuclear factor kappa B kinase subunit epsilon)
- IKBKG (inhibitor of nuclear factor kappa B kinase regulatory subunit gamma)
- IL18 (interleukin 18)
- IL1B (interleukin 1 beta)
- IL33 (interleukin 33)
- IL6 (interleukin 6)
- IRF3 (interferon regulatory factor 3)
- IRF7 (interferon regulatory factor 7)
- MAVS (mitochondrial antiviral signaling protein)
- NFKB1 (nuclear factor kappa B subunit 1)
- NFKBIA (NFKB inhibitor alpha)
- NFKBIB (NFKB inhibitor beta)
- POLR1C (RNA polymerase I and III subunit C)
- POLR1D (RNA polymerase I and III subunit D)
- POLR3A (RNA polymerase III subunit A)
- POLR3B (RNA polymerase III subunit B)
- POLR3C (RNA polymerase III subunit C)
- POLR3D (RNA polymerase III subunit D)
- POLR3F (RNA polymerase III subunit F)
- POLR3G (RNA polymerase III subunit G)
- POLR3GL (RNA polymerase III subunit GL)
- POLR3H (RNA polymerase III subunit H)
- POLR3K (RNA polymerase III subunit K)
- PYCARD (PYD and CARD domain containing)
- RELA (RELA proto-oncogene, NF-kB subunit)
- RIGI (RNA sensor RIG-I)
- RIPK1 (receptor interacting serine/threonine kinase 1)
- RIPK3 (receptor interacting serine/threonine kinase 3)
- STING1 (stimulator of interferon response cGAMP interactor 1)
- TBK1 (TANK binding kinase 1)
- TREX1 (three prime repair exonuclease 1)
- ZBP1 (Z-DNA binding protein 1)

Gene set: KEGG_CYTOSOLIC_DNA_SENSING_PATHWAY
Cytosolic DNA-sensing pathway. Specific families of pattern recognition receptors are responsible for detecting foreign DNA from invading microbes or host cells and generating innate immune responses. DAI is the first identified sensor of cytosolic DNA which activates the IRF and NF-{kappa}B transcription factors, leading to production of type I interferon and other cytokines. The second type of cytoplasmic DNA sensor is AIM2. Upon sensing DNA, AIM2 triggers the assembly of the inflammasome, culminating in interleukin maturation. In addition to these receptors, there is a mechanism to sense foreign DNA, with the host RNA polymerase III converting the DNA into RNA for recognition by the RNA sensor RIG-I. These pathways provide various means to alert the cell.
Exact source: hsa04623
